# Joubert syndrome 9

Organism: Xenopus tropicalis
Source: Alliance of Genome Resources disease annotations
Evidence codes: IEA electronic annotation

A Joubert syndrome that has material basis in homozygous or compound heterozygous mutation in the CC2D2A gene on chromosome 4p15.

Associated genes (1):
- cc2d2a (coiled-coil and C2 domain containing 2A): implicated via orthology, IEA based on CC2D2A (Hsa)

Identifier: DOID:0111004
Synonyms: JBTS9
Parent terms: is a Joubert syndrome; is a digenic disease; is a intellectual disability; is a kidney disease; is a Eye Abnormalities
